Organism: Caenorhabditis elegans
Source: WormBase anatomy annotations

Genes expressed here (22):
- scc-1 (Sister chromatid cohesion protein 1): WBPaper00005937
- mrg-1 (Mortality factor related protein 1): WBPaper00028985
- spn-4 (RRM domain-containing protein): WBPaper00005822
- sdn-1 (Syndecan;putative syndecan): WBPaper00045926
- inx-3 (Innexin-3): WBPaper00005835
- sdz-4 (F-box domain-containing protein): WBPaper00024645
- aldo-2 (Fructose-bisphosphate aldolase 2): WBPaper00005281
- apx-1 (Anterior pharynx in excess protein 1;Delta-like protein;EGF-like domain-containing protein): WBPaper00002479
- mom-2 (Protein mom-2): WBPaper00050597
- hcp-3 (Histone H3-like centromeric protein hcp-3): uncertain, WBPaper00005281
- plp-1 (Transcriptional activator plp-1): WBPaper00032400
- mex-1 (C3H1-type domain-containing protein): WBPaper00002661
- sdz-36 (SKN-1 Dependent Zygotic transcript): WBPaper00024645
- ftt-2 (14-3-3 domain-containing protein;14-3-3-like protein 2): WBPaper00002793
- nhr-2 (Nuclear hormone receptor family member nhr-2): WBPaper00002779
- gld-1 (Female germline-specific tumor suppressor gld-1): WBPaper00002610
- sun-1 (Sun domain-containing protein 1): WBPaper00006526
- mes-3 (Polycomb protein mes-3): WBPaper00005019
- skn-1 (BZIP domain-containing protein;Protein skinhead-1): WBPaper00001785
- gpa-16 (Guanine nucleotide-binding protein alpha-16 subunit): WBPaper00005822
- sdz-33 (F-box associated domain-containing protein sdz-33): WBPaper00024645
- pal-1 (Homeobox protein pal-1): WBPaper00002573 | uncertain, WBPaper00025032

Genes expressed here: enriched, WBPaper00041506 (23):
adss-1, C48B6.10, cisd-1, crt-1, cyn-15, dtmk-1, duo-3, eel-1, F55H2.7, fcd-2, flh-1, gip-1, npp-11, npp-14, ntl-2.1, rps-15, smn-1, stip-1, sumv-1, tag-276, trap-3, Y57A10A.13, ZK688.5

Structure: C
Embryonic founder cell
Identifier: WBbt:0003810
Parent terms: is a somatic blastomere
